Organism: Homo sapiens
Source: Harmonizome dataset DisGeNET Gene-Disease Associations
Set type: disease
Association: gene-disease associations curated from genetic association studies
Measurement: genetic association by data aggregation from genome-wide association and other genetic association studies

Genes (76):
S100A12 PRLR CCL2 ANK1 ABCC6 OPN1MW2 SYK TGFB1 LOC101060233 UCP1 GPT ABCC2 ACE2 NPHP3 G6PD ABCB4 UCP2 SERPINA1 ACR VCAM1 POLDIP2 OPN1MW TRAF6 MARCKSL1 ADM
PIK3CA MAPK1 GPBAR1 LBP CFH CYP3A4 PPP1R15A TLR4 RNF19A ALB COL4A1 SLC10A1 PIK3CG MAP3K7 PNPLA6 HMGB1 LOC102724197 TGFA TLR2 ABCC3 KLHL1 ABCG2 GH1 AKT1 CD14
TNF ACTB AIMP2 CASP3 AHSA1 POMC HIF1A CRK PIK3CD MUC2 PCNA GGTLC1 SYCE1L BRD1 LYZ AIP PIK3CB IL6 DAO GRAP2 SLC25A13 RDX ABCC1 WLS MAPK14
DPP4

Set: Jaundice
Yellow pigmentation of the skin or sclera due to bilirubin, which in turn is the result of increased bilirubin concentration in the bloodstream. (Human Phenotype Ontology, HP_0000952)
Link: https://www.disgenet.org/browser/0/1/0/C0022350
